Phenotype: chemical compound accumulation: decreased (sterol ester)
Species: Saccharomyces cerevisiae S288C
Database: Saccharomyces Genome Database phenotype annotations
Parent terms: is a chemical compound accumulation: decreased

Genes whose perturbation gives this phenotype (5):
- HEM1 (5-aminolevulinate synthase): null, classical genetics PMID:23013491
- ARE1 (sterol acyltransferase): null, classical genetics, heme deficiency (hem1 background) and anaerobic conditions PMID:11786267
- HMG2 (hydroxymethylglutaryl-CoA reductase (NADPH) HMG2): null, classical genetics, high glucose, drastic drop in sterol ester levels at glucose repletion PMID:41132095
- ERG7 (lanosterol synthase ERG7): null, classical genetics PMID:23013491
- ERG1 (squalene monooxygenase): repressible, classical genetics PMID:23013491
